MEWO SKIN
Homo sapiens, Enrichr library Cancer Cell Line Encyclopedia

Set type: genes highly expressed in a cancer cell line relative to other lines
Resource: https://portals.broadinstitute.org/ccle/home

Genes (115):
ABCB5, ALX1, ANGPTL2, ASPA, ATP6V0D2, B3GAT1, BEST1, BIN3, BIN3-IT1, BIRC7, C10orf90, CA14, CAPN3, CCDC30, CDK2, CHL1, DAAM2, DCT, EGR3, EMSY, EN2, ENTHD1, ETFBKMT, EXTL1, FARP2,
FMN1, GABRA5, GPM6B, HCCAT5, IGSF11, INVS, KIF6, KIN, KLHL34, LAMA1, LDHC, LINC00473, LINC00488, LINC00518, LINC00520, LMTK1, LOC100130357, LOC100505498, LOC100505500, LOC100506115, LOC100507246, LOC100507477, LOC121952, LOC152225, LOC283050,
LOC285401, LOC645591, LOC647323, LRRK2, MDGA2, MFSD12, MGC16025, MITF, MLANA, MLIP, MMP8, MORC1, MPZ, MTMR9LP, MUC7, NARS2, NR4A3, OCA2, OR5K1, PAEP, PARD6G, PFKFB4, PLP1, PMEL, PMP2,
PNLDC1, PNLIPRP3, PPARGC1A, SLAMF9, SLC16A6, SLC27A3, SLC45A2, SLC5A4, SLC67A1-AS, SLC7A4, SNORA71B, SORBS1, SOX8, SPATA31D1, ST8SIA1, STK32A, SUFU, SYCP3, TBC1D16, TBC1D7, TBX2, TDRD3, TEX41, TMEM201, TNFRSF14,
TPCN2, TPPP, TRIM51, TRIM62, TRIM63, TRPM1, TRPV4, TYR, TYRP1, UBAP1L, UCN2, VPS53, WDR81, ZFYVE16, ZNF749
